# Retroperitoneal fibrosis

Organism: Homo sapiens
Source: Enrichr library Rare Diseases AutoRIF Gene Lists
Set type: genes associated with a disease
Resource: https://amp.pharm.mssm.edu/geneshot/

Genes (154):
C3 FGF2 MBP PLAT BRAF CSK HIRA REN IL17C GDA FES MIF CTRL CFD CYP2D6 ZAN HP GCA CD163 APOB MPO NODAL BCR TIRAP POLI
SDC1 LARS1 CASP3 SLAMF7 AGA MSN TG BAD VIP IDE TNF MAL CD1A CEBPB FRY BCL2 NMS CAD IL6 SPP1 NFASC ECD SIRT1 CEACAM5 CD68
CTNNB1 CAPS MIP PRL HLA-B CD70 CAV1 ITCH GAN SRI EGFR POMC CCL18 ICAM1 SRF PAH AAAS CIC DFFA CCL5 KLHL27 UCP1 MFF HLA-A TNN
CYP7B1 CIDEA NOTO VWF PDGFRB AGL COIL MOS MSC CCN2 CD4 CD79A NES STS BAX PIP DPT SLC6A3 HLA-DRB1 MDM2 IL2RA ALK ALB ERF CCR5
SCT CD34 NAV1 AFP MMP9 TLR4 SMS ACR NF1 NF2 F7 KL CRP ACE PRKN TIMP1 AIP GATA3 TTL CCL11 RHO PREP GAA PDGFB SLC29A3
EDA CYP7A1 PKD2 MMP2 POR CD28 KIN PPARGC1A TAT ANG SMAD2 MED1 IL5 ADRA2A CDK4 TGFB1 IVD POLE BCL10 FCGR2A HBA1 AASS MKI67 CCR3 CSF3R
CD36 AUH POSTN EGR1
